Disease: childhood astrocytic tumor
Species: Caenorhabditis elegans
Database: Alliance of Genome Resources disease annotations
Identifier: DOID:3079
Synonyms: juvenile astrocytoma; pediatric astrocytoma
Parent terms: is a malignant astrocytoma
Evidence codes: IEA electronic annotation

Associated genes (1):
- rtel-1 (Regulator of telomere elongation helicase 1 homolog): implicated via orthology, IEA based on RTEL1 (Hsa)
